GOCC_PLASMA_MEMBRANE_PROTEIN_COMPLEX
Homo sapiens, MSigDB 2026.2.Hs, GO cellular component

plasma membrane protein complex

Exact source: GO:0098797

Members (664):
ABCA2, ABCB10, ABCB6, ABCB7, ABCB8, ABCC8, ABCC9, ABCD4, ABCG5, ABCG8, ABHD12, ABHD6, ACKR1, ACVR1, ACVR1B, ACVR1C, ACVR2A, ACVR2B, ACVRL1, ADAM8, AHNAK, AKAP9, ALCAM, AMIGO1, ANXA2,
AP2A1, AP2A2, AP2B1, AP2M1, AP2S1, APBB1IP, APC, APC2, APH1A, APH1B, ATP12A, ATP1A1, ATP1A2, ATP1A3, ATP1A4, ATP1B1, ATP1B2, ATP1B3, ATP1B4, ATP4B, ATP6V0D1, ATP6V0D2, B2M, BIRC2, BMP2,
BMPR1A, BMPR1B, BTBD8, BTLA, C5, C6, C7, C8A, C8B, C8G, C9, CACHD1, CACNA1A, CACNA1B, CACNA1C, CACNA1D, CACNA1E, CACNA1F, CACNA1G, CACNA1H, CACNA1I, CACNA1S, CACNA2D1, CACNA2D2, CACNA2D3,
CACNA2D4, CACNB1, CACNB2, CACNB3, CACNB4, CACNG1, CACNG2, CACNG3, CACNG4, CACNG5, CACNG6, CACNG7, CACNG8, CALCR, CALCRL, CALM1, CALM2, CALM3, CASP10, CASP3, CASP8, CATSPER1, CATSPER2, CATSPER3, CATSPER4,
CATSPERB, CATSPERD, CATSPERE, CATSPERG, CATSPERH, CATSPERQ, CATSPERT, CATSPERZ, CAV1, CAV2, CAV3, CBL, CD247, CD3D, CD3E, CD3G, CD4, CD40, CD6, CD74, CD79A, CD79B, CD8A, CD8B, CDH1,
CDH10, CDH11, CDH12, CDH13, CDH15, CDH17, CDH18, CDH19, CDH2, CDH20, CDH22, CDH23, CDH24, CDH26, CDH3, CDH4, CDH5, CDH6, CDH7, CDH8, CDH9, CDHR3, CEACAM1, CFLAR, CHRFAM7A,
CHRNA1, CHRNA10, CHRNA2, CHRNA3, CHRNA4, CHRNA5, CHRNA6, CHRNA7, CHRNA9, CHRNB1, CHRNB2, CHRNB3, CHRNB4, CHRND, CHRNE, CHRNG, CHUK, CLTA, CLTB, CLTC, CMKLR1, CMKLR2, CNIH2, CNIH3, CNTFR,
CNTNAP2, COL13A1, COL17A1, COL23A1, COL25A1, CORO1C, CPT1C, CRB1, CRB2, CRB3, CSF2, CSF2RA, CSF2RB, CTNNA1, CTNNA2, CTNNB1, CTNND1, CTTN, CXCL8, CXCR1, CXCR2, CYBA, CYBB, DAG1, DCHS1,
DIABLO, DLG1, DLG2, DLG4, DMD, DPP10, DPP6, DRD1, DRD2, DRP2, DTNA, DTNB, DUOX1, DUOX2, DUOXA1, DUOXA2, EFCAB7, EFCAB9, EGFR, EMILIN1, EPS15, EPS15L1, EPS8, ERBB2, ERBB3,
EVC, EVC2, FADD, FAF1, FAS, FCER1G, FCGR3A, FECH, FKBP1A, FLNA, FLOT1, FLOT2, FXYD1, FXYD2, FXYD3, FXYD4, FZD8, GABBR1, GABBR2, GFRA1, GJA1, GJA10, GJA3, GJA4, GJA5,
GJA8, GJA9, GJB1, GJB2, GJB3, GJB4, GJB5, GJB6, GJB7, GJC1, GJC2, GJC3, GJD2, GJD3, GJD4, GJE1, GLRA1, GLRA3, GLRB, GNA11, GNA12, GNA13, GNA14, GNA15, GNAI1,
GNAI2, GNAI3, GNAL, GNAO1, GNAQ, GNAS, GNAT1, GNAT2, GNAT3, GNAZ, GNB1, GNB2, GNB3, GNB4, GNB5, GNG10, GNG11, GNG12, GNG13, GNG14, GNG2, GNG3, GNG4, GNG5, GNG5B,
GNG7, GNG8, GNGT1, GNGT2, GP1BA, GP1BB, GP5, GP9, GPR156, GPR88, GRB2, GRIA1, GRIA2, GRIA3, GRIA4, GRID1, GRID2, GRIK1, GRIK2, GRIK3, GRIK4, GRIK5, GRIN1, GRIN2A, GRIN2B,
GRIN2C, GRIN2D, GRIN3A, GRIN3B, GRM1, HCN1, HCN2, HCN3, HCN4, HFE, HJV, HLA-A, HLA-B, HLA-C, HLA-DMA, HLA-DMB, HLA-DOA, HLA-DOB, HLA-DPA1, HLA-DPB1, HLA-DQA1, HLA-DQA2, HLA-DQB1, HLA-DQB2, HLA-DRA,
HLA-DRB1, HLA-DRB3, HLA-DRB4, HLA-DRB5, HLA-E, HLA-F, HLA-G, HMGB1, HSPA2, HSPG2, HTR3A, HTR3B, HTR3C, HTR3D, HTR3E, HTRA2, IFNL1, IFNLR1, IGF1, IGF1R, IGHE, IGHM, IKBKB, IL10RB, IL12A,
IL12B, IL12RB1, IL12RB2, IL13, IL13RA1, IL18, IL18R1, IL18RAP, IL1A, IL1B, IL1R1, IL1R2, IL1RAP, IL2, IL20, IL20RA, IL20RB, IL22RA1, IL23A, IL23R, IL27RA, IL2RA, IL2RB, IL2RG, IL3,
IL3RA, IL4, IL4R, IL5, IL5RA, IL6, IL6R, IL6ST, INHA, INS, INSR, INSRR, IRS1, ITGA1, ITGA10, ITGA11, ITGA2, ITGA2B, ITGA3, ITGA4, ITGA5, ITGA6, ITGA7, ITGA8, ITGA9,
ITGAD, ITGAE, ITGAL, ITGAM, ITGAV, ITGAX, ITGB1, ITGB2, ITGB3, ITGB4, ITGB5, ITGB6, ITGB7, ITGB8, ITGBL1, JAK1, JAK2, JUP, KCNA1, KCNA10, KCNA2, KCNA3, KCNA4, KCNA5, KCNA6,
KCNA7, KCNAB1, KCNAB2, KCNAB3, KCNB1, KCNB2, KCNC1, KCNC2, KCNC3, KCNC4, KCND1, KCND2, KCND3, KCNE1, KCNE2, KCNE3, KCNE4, KCNE5, KCNF1, KCNG1, KCNG2, KCNG3, KCNG4, KCNH1, KCNH2,
KCNH4, KCNH5, KCNIP1, KCNIP2, KCNIP3, KCNIP4, KCNJ11, KCNJ14, KCNJ16, KCNJ2, KCNJ3, KCNJ4, KCNJ5, KCNJ6, KCNJ8, KCNJ9, KCNK1, KCNK6, KCNMA1, KCNMB1, KCNMB2, KCNMB3, KCNMB4, KCNN1, KCNN4,
KCNQ1, KCNQ2, KCNQ3, KCNQ4, KCNQ5, KCNS1, KCNS2, KCNS3, KCNV1, KCNV2, KHDRBS1, KRT19, LIFR, LILRA4, LIME1, LIN7A, LIN7B, LIN7C, LRP1, LRP5, LRP6, LRRC26, LRRC38, LRRC52, LRRC55,
LYN, MPDZ, MPP7, MS4A2, NALCN, NALF1, NCF1, NCF1B, NCF1C, NCF2, NCF4, NCSTN, NEO1, NHERF1, NOX1, NOX3, NOX4, NOX5, NOXA1, NOXO1, NRN1, OLFM2, OLFM3, OSMR, PDE4B,
PDE4D, PDGFA, PDGFRA, PGM5, PICALM, PRKCA, PSEN1, PSEN2, PSENEN, PSG9, PTK2B, PTPN6, RAC1, RAC2, RAC3, RAMP1, RAMP2, RAMP3, RARRES2, RET, RIPK1, RNF31, RYR1, RYR2, S100A10,
SACM1L, SCN10A, SCN11A, SCN1A, SCN1B, SCN2A, SCN2B, SCN3A, SCN3B, SCN4A, SCN4B, SCN5A, SCN7A, SCN8A, SCN9A, SDCBP, SGCA, SGCB, SGCD, SGCE, SGCG, SGCZ, SGIP1, SHC1, SHISA6,
SHISA8, SHISA9, SKAP1, SLC18A3, SLC3A2, SLC6A3, SLC7A5, SNAP25, SNTA1, SNTB1, SNTB2, SNTG1, SNTG2, SORBS1, SSPN, STAC3, STON1, STON2, STX1A, STXBP5, SYK, SYNJ1, TAS1R2, TAS1R3, TBC1D5,
TF, TFR2, TFRC, TGFB1, TGFB3, TGFBR1, TGFBR2, TGFBR3, TLR1, TLR2, TLR6, TMED10, TNFRSF14, TNK2, TRAC, TRADD, TRAF2, TRAF3, TRAF5, TRAF6, TRAT1, TRAV27, TRBC1, TRBC2, TRBV19,
TRDC, TRGC1, TRGC2, TYK2, UNC79, UNC80, UTRN, VAMP2, VCAM1, VTN, VWC2, VWC2L, WNT3A, ZAP70
